GO term: extracellular exosome biogenesis
Species: Macaca mulatta
Database: Gene Ontology annotations
Description: The assembly and secretion of an extracellular exosome, a membrane-bounded vesicle that is released into the extracellular region by fusion of the limiting endosomal membrane of a multivesicular body with the plasma membrane.
Identifier: GO:0097734
Synonyms: exosome assembly or secretion; exosome biogenesis; exosome production
Parent terms: is a extracellular vesicle biogenesis
Child terms with annotated genes: extracellular exosome assembly (1); exosomal secretion (3)
Aspect: biological process
Evidence codes: IEA electronic annotation

Genes annotated directly (1):
- ATP13A2 (ATPase cation transporting 13A2): involved in, IEA

Further genes annotated to more specific terms (4):
- CD34 (CD34 molecule)
- COPS5 (COP9 signalosome subunit 5)
- RAB11A (RAB11A, member RAS oncogene family)
- TSG101 (tumor susceptibility 101)
